# Nae1

Organism: Mus musculus
Source: miEAA, NPInter mature

microRNAs (11):
- mmu-miR-1962
- mmu-miR-29b-3p
- mmu-miR-3064-5p
- mmu-miR-3085-3p
- mmu-miR-331-3p
- mmu-miR-339-5p
- mmu-miR-384-3p
- mmu-miR-425-5p
- mmu-miR-433-3p
- mmu-miR-485-5p
- mmu-miR-489-3p
